Intracranial Aneurysm
Homo sapiens, Harmonizome dataset dbGAP Gene-Trait Associations

Set type: trait
Association: gene-trait associations curated from genetic association studies
Measurement: genetic association by data aggregation from genome-wide association and other genetic association studies

Genes (7):
CDKN2B-AS1 CNNM2 STARD13 EDNRA BOLL ALDH2 BET1L
